Organism: Homo sapiens
Source: Human Reference Atlas ASCT+B tables
Organ: palatine tonsil

Protein markers (11):
CD14, CD19, CD27, CD40LG, HLA A, HLA B, HLA C, HLA DR, MS4A1, PDCD1, Podoplanin

Cell type: germinal center B cell, palatine tonsil
Located in: germinal center; tonsil germinal center
